Organism: Homo sapiens
Source: miEAA, NPInter mature

microRNAs (1):
- hsa-miR-652-3p

microRNA set: HIST1H2BH
